# Id Signaling Pathway WP1374

Organism: Danio rerio
Source: FishEnrichr library WikiPathways 2018
Set type: genes taking part in a curated pathway

Genes (45):
myf6 smad5 flt1 smad4a egf igf1 pax8 rbl1 lck tert ctnnb1 elk4 id4 rb1 atf3 msc elk1 myod1 id3 smad1 bmpr2b id1 rela myf5 smad3b
acvrl1 ccne1 bmp2b bmp6 irs1 kdr pax5 id2a nfkb1 cdk2 psmd4a tcf3b tcf7l2 vegfab hes1 elk3 ccna2 tgif1 tcf12 myog
